Set: hematopoietic stem cell migration
Species: Danio rerio
Database: FishEnrichr library Phenotype GeneRIF Predicted zscore
Set type: genes predicted for the term from their co-expression with genes already linked to it

Genes (98):
acvrl1, rnf213a, mpx, loxa, adgrg6, ptgs2a, twist3, tgfb3, fn1b, cfl1l, anxa4, tp63, mdka, il1b, mafba, hspa12b, tgfb1a, mmp11a, and2, mmp14a, ctsk, ifitm1, hes1, cebpa, ccdc80,
cebp1, tnfrsf1a, fosl2, igf2b, itgav, cxcl18b, fn1a, yap1, timp2a, notch2, fzd2, npsn, ehd1b, aqp3a, loxl3b, ahr2, pkd2, spry4, mmp14b, mvp, aldh1a2, lama5, cnn2, jag1b, jupa,
prdm5, myo1cb, cd2ap, sdc4, cyp26b1, dusp6, ednraa, col1a1b, msna, socs3a, itga8, col1a1a, mmp15a, lgals2a, sparc, angptl2b, vap, cldnb, net1, pdgfrb, pdgfra, klf2b, spi1b, cav1, slc3a2a,
cdon, gpr84, il6st, piezo1, ltbp3, col12a1b, gna12a, grna, wls, rpl5a, ptges, and1, lum, creb3l2, krt8, kitlga, cavin1b, jdp2b, mmp11b, optn, gadd45aa, itgb1a, furina
